loss of viability in stationary phase (part 1 of 4)
Schizosaccharomyces pombe, PomBase single-locus phenotype annotations

A cell population phenotype in which a smaller than normal proportion of cells in the population remains viable after entering stationary phase.

Identifier: FYPO:0000245
Synonyms: decreased longevity; decreased viability in stationary phase; loss of cell population viability in stationary phase; reduced viability in stationary phase
Parent terms: is a abnormal phenotype; is a cell population viability
Child terms with annotated genes: loss of viability in stationary phase upon glucose starvation (39); loss of viability in stationary phase following entry from mitotic G2 phase (3); loss  of viability in stationary phase upon phosphate starvation (1); loss of viability in stationary phase upon sulfur starvation (1)

Genes whose perturbation gives this phenotype (1404):
- erp2: erp2delta (deletion, cell growth assay) PMID:34250083
- nem1: nem1delta (deletion, cell growth assay) PMID:34250083
- apl5: apl5delta (deletion, cell growth assay) PMID:34250083
- apl4: apl4delta (deletion, cell growth assay) PMID:34250083
- oca8: oca8delta (deletion, cell growth assay) PMID:34250083
- rpl2002: rpl2002delta (deletion, cell growth assay) PMID:34250083
- rpl1702: rpl1702delta (deletion, cell growth assay) PMID:34250083
- SPOM_SPAC683.02C: SPAC683.02cdelta (deletion, cell growth assay) PMID:34984977
- lam2: lam2delta (deletion, cell growth assay) PMID:34250083
- mba1: mba1delta (deletion, cell growth assay) PMID:34250083
- dal2: dal2delta (deletion, cell growth assay) PMID:34250083; dal2delta (deletion, competitive growth assay) PMID:35820914
- frp1: frp1delta (deletion, cell growth assay) PMID:34250083; frp1delta (deletion, competitive growth assay) PMID:35820914
- pus3: pus3delta (deletion, cell growth assay) PMID:34250083; pus3delta (deletion, competitive growth assay) PMID:35820914
- eca39: eca39delta (deletion, cell growth assay) PMID:34250083
- cnp3: cnp3delta (deletion, cell growth assay) PMID:34250083
- vps32: vps32delta (deletion, cell growth assay) PMID:34250083
- ddb1: ddb1delta (deletion, cell growth assay) PMID:34250083
- hua1: hua1delta (deletion, cell growth assay) PMID:34250083
- rpl3202: rpl3202delta (deletion, cell growth assay) PMID:34250083; rpl3202delta (deletion, cell growth assay) PMID:34984977
- laf1: laf1delta (deletion, cell growth assay) PMID:34250083
- sdj1: sdj1delta (deletion, cell growth assay) PMID:34250083
- ngg1: ngg1delta (deletion, cell growth assay) PMID:34250083
- ctp1: ctp1delta (deletion, cell growth assay) PMID:34250083
- loc1: loc1delta (deletion, competitive growth assay) PMID:35820914
- qcr8: qcr8delta (deletion, cell growth assay) PMID:34250083
- plb1: plb1delta (deletion, cell growth assay) PMID:34250083; plb1delta (deletion, cell growth assay) PMID:34984977
- SPOM_SPAC2F3.05C: SPAC2F3.05cdelta (deletion, cell growth assay) PMID:34250083
- sst4: sst4delta (deletion, cell growth assay) PMID:34250083
- rpl3402: rpl3402delta (deletion, cell growth assay) PMID:34250083
- SPOM_SPAC1296.01C: SPAC1296.01cdelta (deletion, cell growth assay) PMID:34250083
- rsa1: rsa1delta (deletion, cell growth assay) PMID:34250083
- his6: his6delta (deletion, cell growth assay) PMID:34250083
- sce3: sce3delta (deletion, cell growth assay) PMID:34250083; sce3delta (deletion, cell growth assay) PMID:34984977
- trx2: trx2delta (deletion, cell growth assay) PMID:34250083
- gcs2: gcs2delta (deletion, cell growth assay) PMID:34250083
- SPOM_SPBC4B4.12C: SPBC4B4.12cdelta (deletion, cell growth assay) PMID:34250083
- shd1: shd1delta (deletion, cell growth assay) PMID:34250083
- arg12: arg12delta (deletion, cell growth assay) PMID:34250083
- csc1: csc1delta (deletion, cell growth assay) PMID:34250083
- tif452: tif452delta (deletion, cell growth assay) PMID:34250083
- naa50: naa50delta (deletion, cell growth assay) PMID:34250083
- rst2: rst2delta (deletion, cell growth assay) PMID:34250083; rst2delta (deletion, cell growth assay) PMID:34984977
- mpa1: mpa1delta (deletion, cell growth assay) PMID:28334955
- rrp14: rrp14delta (deletion, cell growth assay) PMID:34250083
- vps3: vps3delta (deletion, cell growth assay) PMID:34250083
- npp106: npp106delta (deletion, cell growth assay) PMID:34250083
- ppr7 (PPR repeat-containing protein Ppr7): ppr7delta (deletion, cell growth assay) PMID:34250083
- dad2: dad2delta (deletion, cell growth assay) PMID:34250083; dad2delta (deletion, cell growth assay) PMID:34984977
- rpl501: rpl501delta (deletion, cell growth assay) PMID:34250083
- myo1: myo1delta (deletion, cell growth assay) PMID:26345368
- ivn1: ivn1delta (deletion, cell growth assay) PMID:34250083
- cyp7: cyp7delta (deletion, cell growth assay) PMID:34250083
- gpa1: gpa1delta (deletion, competitive growth assay) PMID:35820914
- dre4: dre4delta (deletion, cell growth assay) PMID:34250083
- mus7: mus7delta (deletion, cell growth assay) PMID:34250083
- rex2: rex2delta (deletion, competitive growth assay) PMID:35820914
- cti6: cti6delta (deletion, cell growth assay) PMID:34250083
- SPOM_SPCC584.13: SPCC584.13delta (deletion, competitive growth assay) PMID:35820914
- mss116: mss116delta (deletion, cell growth assay) PMID:34250083; mss116delta (deletion, cell growth assay) PMID:38604460
- ctf1: ctf1delta (deletion, cell growth assay) PMID:34250083
- mcs4: mcs4delta (deletion, cell growth assay) PMID:34250083; mcs4delta (deletion, competitive growth assay) PMID:35820914
- cys2: cys2delta (deletion, cell growth assay) PMID:34250083
- cam2: cam2delta (deletion, competitive growth assay) PMID:35820914
- pof3: pof3delta (deletion, cell growth assay) PMID:34250083
- ies2: ies2delta (deletion, cell growth assay) PMID:34250083
- any2: any2delta (deletion, cell growth assay) PMID:34250083
- tim11: tim11delta (deletion, cell growth assay) PMID:34250083
- plb5: plb5delta (deletion, cell growth assay) PMID:34250083
- ssp1 (calcium/calmodulin-dependent (CaMKK) protein kinase Ssp1): ssp1delta (deletion, cell growth assay) PMID:34250083
- cox6: cox6delta (deletion, cell growth assay) PMID:18665268
- ptf1: ptf1delta (deletion, cell growth assay) PMID:34250083
- smd3: smd3delta (deletion, cell growth assay) PMID:34250083
- coa4: coa4delta (deletion, cell growth assay) PMID:34250083
- duo1: duo1delta (deletion, cell growth assay) PMID:34250083
- cbp6: cbp6delta (deletion, competitive growth assay) PMID:35820914
- SPOM_SPBP4H10.07 (ubiquitin-protein ligase E3): SPBP4H10.07delta (deletion, cell growth assay) PMID:34250083
- SPOM_SPBC725.03: SPBC725.03delta (deletion, cell growth assay) PMID:34250083
- dad3: dad3delta (deletion, cell growth assay) PMID:34250083
- vps8: vps8delta (deletion, cell growth assay) PMID:34250083; vps8delta (deletion, competitive growth assay) PMID:35820914
- sec28: sec28delta (deletion, cell growth assay) PMID:34250083
- dbl3: dbl3delta (deletion, cell growth assay) PMID:34250083
- rpl3001: rpl3001delta (deletion, cell growth assay) PMID:34250083
- rtt106: rtt106delta (deletion, cell growth assay) PMID:34250083
- vta1: vta1delta (deletion, cell growth assay) PMID:34250083
- SPOM_SPBC1703.13C: mir1delta (deletion, cell growth assay) PMID:34250083
- SPOM_SPBC106.03: SPBC106.03delta (deletion, cell growth assay) PMID:34250083
- nrm1: nrm1delta (deletion, cell growth assay) PMID:34250083
- SPOM_SPCC895.08C (uncharacterized protein): SPCC895.08cdelta (deletion, cell growth assay) PMID:34250083
- psy2: psy2delta (deletion, cell growth assay) PMID:34250083
- flx1: flx1delta (deletion, cell growth assay) PMID:34250083
- SPOM_SPBC16E9.02C: SPBC16E9.02cdelta (deletion, cell growth assay) PMID:34250083
- ams1: ams1delta (deletion, cell growth assay) PMID:34250083
- swd1 (Set1C complex subunit Swd1): swd1delta (deletion, cell growth assay) PMID:34250083
- ntu1: ntu1delta (deletion, cell growth assay) PMID:34250083
- SPOM_SPAC19B12.07C: SPAC19B12.07cdelta (deletion, competitive growth assay) PMID:35820914
- naa40: naa40delta (deletion, cell growth assay) PMID:34250083
- SPOM_SPCC18.17C: hsm3delta (deletion, competitive growth assay) PMID:35820914
- clr5: clr5delta (deletion, cell growth assay) PMID:34250083
- plh1: plh1delta (deletion, cell growth assay) PMID:34250083
- imp1: imp1delta (deletion, cell growth assay) PMID:34250083
- cis4 (Golgi zinc importer, CDF family, Cis4): cis4delta (deletion, cell growth assay) PMID:34250083; cis4delta (deletion, competitive growth assay) PMID:35820914
- trm401: trm401delta (deletion, cell growth assay) PMID:34250083
- prr1: prr1delta (deletion, cell growth assay) PMID:22212525
- ptc3: ptc3delta (deletion, cell growth assay) PMID:34250083
- utp502: utp502delta (deletion, cell growth assay) PMID:34250083
- cyc1: cyc1delta (deletion, cell growth assay) PMID:34250083; cyc1delta (deletion, cell growth assay) PMID:18808426
- lys4: lys4delta (deletion, cell growth assay) PMID:34250083
- ssn6 (transcriptional corepressor Ssn6): ssn6delta (deletion, cell growth assay) PMID:34250083
- ctl1: ctl1delta (deletion, cell growth assay) PMID:34250083
- grh1: grh1delta (deletion, cell growth assay) PMID:34250083
- ptl1: ptl1delta (deletion, cell growth assay) PMID:34250083
- sla1: sla1delta (deletion, cell growth assay) PMID:34250083
- SPOM_SPBC12C2.01C: SPBC12C2.01cdelta (deletion, cell growth assay) PMID:34250083
- SPOM_SPAC12B10.01C: hul6delta (deletion, cell growth assay) PMID:38272226
- erd2: erd2delta (deletion, cell growth assay) PMID:34250083
- rav2: rav2delta (deletion, cell growth assay) PMID:34250083
- rng8: rng8delta (deletion, cell growth assay) PMID:34250083
- erf2: erf2delta (deletion, cell growth assay) PMID:34250083
- SPOM_SPAC2C4.09: SPAC2C4.09delta (deletion, cell growth assay) PMID:34250083
- rps3002: rps3002delta (deletion, cell growth assay) PMID:34250083
- stm1: stm1delta (deletion, cell growth assay) PMID:34250083
- ppr4: ppr4delta (deletion, cell growth assay) PMID:34984977; ppr4delta (deletion, cell growth assay) PMID:27886462
- rec15: rec15delta (deletion, cell growth assay) PMID:34250083
- igo1: igo1delta (deletion, cell growth assay) PMID:34250083
- SPOM_SPAC688.03C: SPAC688.03cdelta (deletion, cell growth assay) PMID:34250083
- fim1: fim1delta (deletion, cell growth assay) PMID:34250083
- mak1: mak1delta (deletion, cell growth assay) PMID:34250083
- SPOM_SPAC2F3.16: SPAC2F3.16delta (deletion, cell growth assay) PMID:34250083
- pof8: pof8delta (deletion, cell growth assay) PMID:34250083
- poz1: poz1delta (deletion, cell growth assay) PMID:34250083
- csn2 (COP9/signalosome complex subunit Csn2): csn2delta (deletion, cell growth assay) PMID:34250083
- pdp3: pdp3delta (deletion, competitive growth assay) PMID:35820914
- mal3: mal3delta (deletion, cell growth assay) PMID:34250083; mal3delta (deletion, competitive growth assay) PMID:35820914
- azr1: azr1delta (deletion, cell growth assay) PMID:34250083
- ubp6: ubp6delta (deletion, cell growth assay) PMID:34250083
- loz1: loz1delta (deletion, cell growth assay) PMID:34250083
- aah3: aah3delta (deletion, cell growth assay) PMID:34250083
- thp1: thp1delta (deletion, cell growth assay) PMID:34250083
- lsb4: lsb4delta (deletion, cell growth assay) PMID:34250083
- uri1: uri1delta (deletion, cell growth assay) PMID:34250083
- dhm1: dhm1delta (deletion, cell growth assay) PMID:34250083
- SPOM_SPAC1783.01: SPAC1783.01delta (deletion, cell growth assay) PMID:34250083
- gtr1: gtr1delta (deletion, cell growth assay) PMID:34250083
- asc1: asc1delta (deletion, cell growth assay) PMID:34250083
- mug113: mug113delta (deletion, cell growth assay) PMID:34250083
- atp4: atp4delta (deletion, cell growth assay) PMID:34250083
- pzh1: pzh1delta (deletion, cell growth assay) PMID:34250083
- ppr10: ppr10::KanMX6 (disruption, Null, cell growth assay) PMID:27886462; ppr10delta (deletion, cell growth assay) PMID:34250083; ppr10delta (deletion, cell growth assay) PMID:36174923; 1 more
- coa1: coa1delta (deletion, cell growth assay) PMID:34250083
- ltc1: ltc1delta (deletion, cell growth assay) PMID:34250083
- SPOM_SPAC29A4.02C: SPAC29A4.02cdelta (deletion, competitive growth assay) PMID:35820914
- nop52 (Nop52 family nucleolar protein): nop52delta (deletion, cell growth assay) PMID:34250083
- pnk1: pnk1delta (deletion, cell growth assay) PMID:34250083; pnk1delta (deletion, Flow cytometry data) PMID:19197239
- png1: png1delta (deletion, cell growth assay) PMID:34250083
- rpl1701: rpl1701delta (deletion, cell growth assay) PMID:34250083
- pog1: pog1delta (deletion, cell growth assay) PMID:34250083
- SPOM_SPAPB1A10.08: SPAPB1A10.08delta (deletion, cell growth assay) PMID:34250083
- ppk30: ppk30delta (deletion, cell growth assay) PMID:34250083
- psd1: psd1delta (deletion, cell growth assay) PMID:34250083
- mug103: mug103delta (deletion, cell growth assay) PMID:34250083
- eis1: eis1delta (deletion, cell growth assay) PMID:34250083
- SPOM_SPAC23D3.03C: SPAC23D3.03cdelta (deletion, cell growth assay) PMID:34250083
- mdv1: mdv1delta (deletion, cell growth assay) PMID:34250083
- bub1: bub1delta (deletion, cell growth assay) PMID:34250083
- reb1: reb1delta (deletion, cell growth assay) PMID:34250083; reb1delta (deletion, cell growth assay) PMID:34984977
- atg44: atg44delta (deletion, cell growth assay) PMID:34250083
- rga3: rga3delta (deletion, cell growth assay) PMID:34250083
- vms1: vms1delta (deletion, cell growth assay) PMID:34250083
- SPOM_SPAC9.02C: SPAC9.02cdelta (deletion, cell growth assay) PMID:34250083
- rtn1: rtn1delta (deletion, cell growth assay) PMID:34250083
- oxa102 (translocase Oxa101): oxa102delta (deletion, cell growth assay) PMID:34250083
- iec3: iec3delta (deletion, cell growth assay) PMID:34250083
- pin1: pin1delta (deletion, cell growth assay) PMID:34250083
- elp2: elp2delta (deletion, cell growth assay) PMID:34250083
- emc3: emc3delta (deletion, cell growth assay) PMID:34250083
- atg6: atg6delta (deletion, cell growth assay) PMID:34250083; atg6delta (deletion, competitive growth assay) PMID:35820914
- dph2: dph2delta (deletion, cell growth assay) PMID:34250083
- trm11 (tRNA (guanine-N2-)-methyltransferase catalytic subunit Trm11): trm11delta (deletion, competitive growth assay) PMID:35820914
- tal1: tal1delta (deletion, cell growth assay) PMID:34250083
- svp26: svp26delta (deletion, cell growth assay) PMID:34250083
- SPOM_SPAC27E2.01 (glycosyl hydrolase family 13 protein): SPAC27E2.01delta (deletion, cell growth assay) PMID:34250083
- SPOM_SPAC3H1.08C: SPAC3H1.08cdelta (deletion, cell growth assay) PMID:34250083
- mug35: mug35delta (deletion, cell growth assay) PMID:34250083
- pex5 (peroxisomal targeting signal receptor Pex5): pex5delta (deletion, cell growth assay) PMID:34250083
- php2: php2delta (deletion, cell growth assay) PMID:34250083
- abo1: abo1delta (deletion, cell growth assay) PMID:34250083
- gid4: gid4delta (deletion, cell growth assay) PMID:34250083
- cce1: cce1delta (deletion, cell growth assay) PMID:34250083
- cph1: cph1delta (deletion, cell growth assay) PMID:34250083; cph1delta (deletion, competitive growth assay) PMID:35820914
- psg2: psg2delta (deletion, cell growth assay) PMID:34250083
- yme2: yme2delta (deletion, cell growth assay) PMID:34250083
- emc1: emc1delta (deletion, cell growth assay) PMID:34250083
- gyp2: gyp2delta (deletion, cell growth assay) PMID:34250083; gyp2delta (deletion, competitive growth assay) PMID:35820914
- SPOM_SPBC83.16C: SPBC83.16cdelta (deletion, cell growth assay) PMID:34250083
- gpa2: gpa2-R176H (amino_acid_mutation, Not assayed or wild type, cell growth assay) PMID:20536828
- shk2: shk2delta (deletion, cell growth assay) PMID:34250083
- cta3: cta3delta (deletion, competitive growth assay) PMID:35820914
- gmh6: gmh6delta (deletion, cell growth assay) PMID:34250083
- mug130: mug130delta (deletion, cell growth assay) PMID:34250083
- mex67: mex67delta (deletion, competitive growth assay) PMID:35820914
- wsp1: wsp1delta (deletion, cell growth assay) PMID:34250083
- rpl3703: rpl3703delta (deletion, cell growth assay) PMID:34250083
- myp2: myp2delta (deletion, cell growth assay) PMID:34250083
- rpl3601: rpl3601delta (deletion, cell growth assay) PMID:34250083
- ckb2: ckb2delta (deletion, cell growth assay) PMID:34250083
- atg8: atg8delta (deletion, cell growth assay) PMID:34250083
- SPOM_SPCC550.08: SPCC550.08delta (deletion, cell growth assay) PMID:34250083
- erd101: erd101delta (deletion, cell growth assay) PMID:34250083; erd101delta (deletion, competitive growth assay) PMID:35820914
- ilv3: ilv3delta (deletion, cell growth assay) PMID:34250083
- atp7 (F0-ATPase subunit D): atp7delta (deletion, cell growth assay) PMID:34250083
- rpl1502: rpl1502delta (deletion, cell growth assay) PMID:34250083
- pep7: pep7delta (deletion, cell growth assay) PMID:24463365
- ppr1 (PPR repeat-containing protein Ppr1): ppr1delta (deletion, cell growth assay) PMID:27886462
- SPOM_SPAC8E11.10 (sorbose reductase): SPAC8E11.10delta (deletion, cell growth assay) PMID:34250083
- SPOM_SPCP31B10.02: SPCP31B10.02delta (deletion, cell growth assay) PMID:34250083
- tdp1: tdp1delta (deletion, cell growth assay) PMID:34250083; tdp1delta (deletion, cell growth assay) PMID:19197239; tdp1delta (deletion, Flow cytometry data) PMID:19197239
- SPOM_SPAC11E3.12: SPAC11E3.12delta (deletion, cell growth assay) PMID:34250083
- ado1: ado1delta (deletion, cell growth assay) PMID:34250083
- ccp1: ccp1delta (deletion, cell growth assay) PMID:34250083
- pas4: pas4delta (deletion, cell growth assay) PMID:34250083
- ade8: ade8delta (deletion, cell growth assay) PMID:34250083
- rpl1201: rpl1201delta (deletion, cell growth assay) PMID:34250083
- cqd1: cqd1delta (deletion, cell growth assay) PMID:34984977
- osh6: osh6delta (deletion, cell growth assay) PMID:34250083
- alp13: alp13delta (deletion, cell growth assay) PMID:34250083
- sds23: sds23delta (deletion, cell growth assay) PMID:34250083
- SPOM_SPCC594.02C: SPCC594.02cdelta (deletion, competitive growth assay) PMID:35820914
- wis4: wis4delta (deletion, cell growth assay) PMID:34250083
- spe1: spe1delta (deletion, cell growth assay) PMID:34250083
- coq8 (protein kinase COQ8): coq8delta (deletion, cell growth assay) PMID:34250083; coq8delta (deletion, cell growth assay) PMID:24911838
- akr1: akr1delta (deletion, cell growth assay) PMID:34250083
- gid2: gid2delta (deletion, cell growth assay) PMID:34250083
- isu1: isu1delta (deletion, cell growth assay) PMID:34250083
- chr4: chr4delta (deletion, cell growth assay) PMID:34250083
- ins1: ins1delta (deletion, cell growth assay) PMID:34250083
- hht3: hht3delta (deletion, cell growth assay) PMID:34250083
- grx5: grx5delta (deletion, cell growth assay) PMID:34250083
- coq12: coq12delta (deletion, cell growth assay) PMID:34250083; coq12delta (deletion, cell growth assay) PMID:18665268
- ies4: ies4delta (deletion, cell growth assay) PMID:34250083
- tho5: tho5delta (deletion, cell growth assay) PMID:34250083
- mfs1: mfs1delta (deletion, cell growth assay) PMID:34250083
- SPOM_SPAC1782.02C: SPAC1782.02cdelta (deletion, cell growth assay) PMID:34250083
- hom6: hom6delta (deletion, cell growth assay) PMID:34250083
- csn71: csn71delta (deletion, cell growth assay) PMID:34250083
- pep3 (ubiquitin-protein ligase E3): pep3delta (deletion, cell growth assay) PMID:34250083
- pet801: pet801delta (deletion, cell growth assay) PMID:34250083
- rpl3602: rpl3602delta (deletion, cell growth assay) PMID:34250083
- dug1 (dipeptidase Dug1): dug1delta (deletion, cell growth assay) PMID:34250083
- ero11: ero11delta (deletion, cell growth assay) PMID:34250083
- rps1601: rps1601delta (deletion, cell growth assay) PMID:34250083
- pdc202: pdc202delta (deletion, cell growth assay) PMID:34250083; pdc202delta (deletion, cell growth assay) PMID:25102102
- rpn1302: rpn1302delta (deletion, cell growth assay) PMID:34250083
- rps001: rps001delta (deletion, cell growth assay) PMID:34250083
- pef1: pef1delta (deletion, cell growth assay) PMID:34250083
- slr1: slr1delta (deletion, cell growth assay) PMID:34250083
- ach1: ach1delta (deletion, cell growth assay) PMID:34250083; ach1delta (deletion, competitive growth assay) PMID:35820914
- isp4: isp4delta (deletion, competitive growth assay) PMID:35820914
- alg14: alg14delta (deletion, cell growth assay) PMID:34250083
- mtq2: mtq2delta (deletion, cell growth assay) PMID:34250083
- trs8502: trs8502delta (deletion, cell growth assay) PMID:34250083
- met10 (sulfite reductase NADPH flavoprotein subunit): met10delta (deletion, cell growth assay) PMID:34250083
- fta6: fta6delta (deletion, cell growth assay) PMID:34250083
- lon1: lon1delta (deletion, competitive growth assay) PMID:35820914; lon1delta (deletion, Other) PMID:35820914
- lub1: lub1delta (deletion, cell growth assay) PMID:34250083
- SPOM_SPCC622.15C: SPCC622.15cdelta (deletion, cell growth assay) PMID:34250083
- pop2: pop2delta (deletion, cell growth assay) PMID:34250083
- arg1: arg1delta (deletion, cell growth assay) PMID:34250083
- gem1: gem1delta (deletion, cell growth assay) PMID:34250083
- pho84: pho84delta (deletion, cell growth assay) PMID:34250083
- yps1: yps1delta (deletion, cell growth assay) PMID:34250083
- exg1: exg1delta (deletion, cell growth assay) PMID:34250083
- SPOM_SPAC18G6.13: eas1delta (deletion, cell growth assay) PMID:34250083
- oma1: oma1delta (deletion, competitive growth assay) PMID:35820914
- SPOM_SPAC9E9.15: SPAC9E9.15delta (deletion, cell growth assay) PMID:34250083
- dad1: dad1delta (deletion, competitive growth assay) PMID:35820914
- rgf2: rgf2delta (deletion, cell growth assay) PMID:34250083
- lsd90 (protein Lsd90): lsd90delta (deletion, cell growth assay) PMID:34250083
- csc3: csc3delta (deletion, cell growth assay) PMID:34250083
- grx3 (CIA machinery monothiol glutaredoxin Grx3): grx3delta (deletion, cell growth assay) PMID:34250083
- rsv1: rsv1delta (deletion, cell growth assay) PMID:34250083; rsv1delta (deletion, cell growth assay) PMID:9372444
- nit1: nit1delta (deletion, cell growth assay) PMID:34250083
- erm1: erm1delta (deletion, cell growth assay) PMID:34250083
- ssb3 (DNA replication factor A subunit Ssb3): ssb3delta (deletion, cell growth assay) PMID:34250083; ssb3delta (deletion, competitive growth assay) PMID:35820914
- bis1: bis1delta (deletion, cell growth assay) PMID:11751918
- osh41: osh41delta (deletion, cell growth assay) PMID:34250083
- mpn1: mpn1delta (deletion, cell growth assay) PMID:34250083
- srm1: srm1delta (deletion, cell growth assay) PMID:34250083
- rnf170: rnf170delta (deletion, cell growth assay) PMID:34250083
- pre9: pre9delta (deletion, cell growth assay) PMID:34250083
- clr1: clr1delta (deletion, cell growth assay) PMID:34250083
- atg5: atg5delta (deletion, cell growth assay) PMID:34250083
- SPOM_SPBC1604.12: SPBC1604.12delta (deletion, cell growth assay) PMID:34250083
- arb2: arb2delta (deletion, cell growth assay) PMID:34250083; arb2delta (deletion, competitive growth assay) PMID:35820914
- rod1: rod1delta (deletion, cell growth assay) PMID:34250083
- sut1: sut1delta (deletion, cell growth assay) PMID:34250083
- mug37: mug37delta (deletion, competitive growth assay) PMID:35820914
- yta12: yta12delta (deletion, cell growth assay) PMID:34250083; yta12delta (deletion, Other) PMID:35820914
- hnt1: hnt1delta (deletion, cell growth assay) PMID:34250083
- mde4: mde4delta (deletion, cell growth assay) PMID:34250083
- dot2: dot2delta (deletion, cell growth assay) PMID:34250083
- SPOM_SPAC1F12.10C (NADPH-hemoprotein reductase): SPAC1F12.10cdelta (deletion, cell growth assay) PMID:34250083
- ctr4: ctr4delta (deletion, cell growth assay) PMID:34250083
- elp5: elp5delta (deletion, cell growth assay) PMID:34250083
- rlc1: rlc1delta (deletion, cell growth assay) PMID:34250083
- pdp1: pdp1delta (deletion, cell growth assay) PMID:34250083
- wtf13: wtf13delta (deletion, cell growth assay) PMID:34250083
- set1: set1delta (deletion, cell growth assay) PMID:34250083
- vps66: vps66delta (deletion, cell growth assay) PMID:34250083
- mug73: mug73delta (deletion, competitive growth assay) PMID:35820914
- ept1 (CDP-alcohol phosphatidyltransferase class-I family protein): ept1delta (deletion, cell growth assay) PMID:34250083
- dhm2: dhm2delta (deletion, cell growth assay) PMID:34250083
- fbp1: fbp1delta (deletion, cell growth assay) PMID:34250083
- mso1: mso1delta (deletion, cell growth assay) PMID:34250083
- tre1: tre1delta (deletion, cell growth assay) PMID:34250083
- rex1: rex1delta (deletion, cell growth assay) PMID:34250083
- ppk8: ppk8delta (deletion, competitive growth assay) PMID:35820914
- vps25 (ESCRT-II subunit protein VPS25): vps25delta (deletion, cell growth assay) PMID:34250083
- pdx1: pdx1delta (deletion, cell growth assay) PMID:34250083
- rps23: rps23delta (deletion, cell growth assay) PMID:34250083
- SPOM_SPBC365.16: SPBC365.16delta (deletion, cell growth assay) PMID:34250083
- SPOM_SPCC338.18: SPCC338.18delta (deletion, cell growth assay) PMID:34250083
- emc7: emc7delta (deletion, cell growth assay) PMID:34250083
- ppr5: ppr5delta (deletion, cell growth assay) PMID:34250083; ppr5delta (deletion, cell growth assay) PMID:27886462
- sdh3: sdh3delta (deletion, cell growth assay) PMID:34250083
- ubi4: ubi4delta (deletion, cell growth assay) PMID:34250083
- tht2: tht2delta (deletion, cell growth assay) PMID:34250083
- idp1: idp1delta (deletion, cell growth assay) PMID:34250083
- atg17: atg17delta (deletion, cell growth assay) PMID:34250083
- sua1: sua1delta (deletion, cell growth assay) PMID:34250083
- tan1: tan1delta (deletion, cell growth assay) PMID:34250083
- rpa12: rpa12delta (deletion, cell growth assay) PMID:34250083
- ade7: ade7delta (deletion, cell growth assay) PMID:34250083
- dsc3: dsc3delta (deletion, cell growth assay) PMID:34250083
- otg2: otg2delta (deletion, cell growth assay) PMID:34250083
- dpe2: dpe2delta (deletion, cell growth assay) PMID:34250083
- hxk2: hxk2delta (deletion, cell growth assay) PMID:19266076
- his5: his5delta (deletion, cell growth assay) PMID:34250083
- cek1: cek1delta (deletion, cell growth assay) PMID:34250083
- sec65: sec65delta (deletion, cell growth assay) PMID:34250083
- nem2: nem2delta (deletion, cell growth assay) PMID:34250083
- SPOM_SPAC25G10.01: SPAC25G10.01delta (deletion, cell growth assay) PMID:34250083
- sea2: sea2delta (deletion, cell growth assay) PMID:34250083
- ura1: ura1delta (deletion, cell growth assay) PMID:34250083
- pex14: pex14delta (deletion, cell growth assay) PMID:34250083
- nep2: nep2delta (deletion, cell growth assay) PMID:34250083
- SPOM_SPCC4B3.13: SPCC4B3.13delta (deletion, cell growth assay) PMID:34250083
- pth1: pth1delta (deletion, cell growth assay) PMID:34250083
- res2: res2delta (deletion, cell growth assay) PMID:34250083
- ptl3: ptl3delta (deletion, cell growth assay) PMID:34250083
- met16: met16delta (deletion, cell growth assay) PMID:34250083
- otu2: otu2delta (deletion, cell growth assay) PMID:34250083
- pre6: pre6delta (deletion, cell growth assay) PMID:34250083
- dss1: dss1delta (deletion, cell growth assay) PMID:34250083
- SPOM_SPAC30D11.02C: SPAC30D11.02cdelta (deletion, cell growth assay) PMID:34250083
- SPOM_SPBC713.09: SPBC713.09delta (deletion, competitive growth assay) PMID:35820914
- mrpl1: mrpl1delta (deletion, cell growth assay) PMID:34250083
- rpl902: rpl902delta (deletion, cell growth assay) PMID:34250083
- yip5: yip5delta (deletion, cell growth assay) PMID:34250083
- ifs1: ifs1delta (deletion, cell growth assay) PMID:34250083
- atg1803: atg1803delta (deletion, cell growth assay) PMID:34250083
- pcy1: pcy1delta (deletion, cell growth assay) PMID:34250083
- sec73: sec73delta (deletion, cell growth assay) PMID:34250083
